Organism: Homo sapiens
Source: ChEA3 tissue library, ovary
Content: genes co-expressed with the factor in samples of this tissue

Co-expressed genes (300):
ZNF701, ZNF468, ZNF808, RAB21, ZNF616, ZNF649, SRGAP2B, CASP8, CCDC186, ZNF836, PSEN1, ZNF813, AL360294.1, CTD-2554C21.2, ZNF880, CXADR, ZNF160, ZNF611, TOR1AIP2, ZNF816, CIRSR, CHD9, KLHL28, QTMAN, FAM76A,
ZNF268, TMEM209, ZNF626, RNF170, AP5M1, RO60, ZNF600, ZNF180, TMEM68, CTC-559E9.6, MR1, RP11-4K3__A.3, ZNF529, RP11-712B9.6, PEX13, ZNF669, CAPZA2, LCLAT1, ZFP82, ZNF799, DLEU7, ZNF426, USP41P, ZNF528, ZNF670,
ZNF43, RCAN3, UBE2L2, ZNF415, ZNF845, ZNF365, AC093166.3, EIF4E, AC133965.1, RP11-397P13.6, ZMYM6, COG5, RP11-810F22.1, GMFB, AC019185.2, ZNF766, RP11-157K17.5, CTD-2245F17.3, ARMH4, RP11-758M4.3, RP11-109M19.4, APELA, TTC39C, KLLN, FAM231B,
PXMP4, RP11-525E9.1, OR7A19P, KRTAP9-6, S100PBP, POGLUT1, TMEM50B, ZNF708, RP11-588L15.1, TRBV24-1, RP11-288H12.3, PROX2, HIGD1AP9, RP11-707O23.5, ZNF93, ZNF226, RAB33B, MTND6P32, RP11-478C6.2, RAC1P5, RP11-108M12.2, AJ239321.3, OR7E13P, MYBPC2, TMEM106B,
DNAJC16, CDC42BPG, ZNF549, C2orf92, TRBV5-7, ALG1L12P, MTND3P12, AGO3, ZNF101, RNF180, PEAK1, MRPL42, SKIL, RP11-39E3.5, AKAP5, TRBV16, LYPLA2P3, RAB29, BLZF1, OR52E4, RP11-260A9.1, GCNT7, FUCA1, TRIM26BP, ZNF678,
ZYG11B, NAGK, TRBV15, SFXN2, IFNGR1, RP11-259P15.4, HBP1, ANKRD18EP, NDUFA5, PCDHGA8, ZNF266, PGM2L1, RP11-1H15.1, DYNC2LI1, TRIM38, LIN7C, CTC-512J12.7, LYRM7, SGPL1, THAP5, ZNF573, ZNF273, PPM1AP1, SLC30A4, CSTF1,
BDKRB2, MTERF1, HVCN1, ZNF680, PRSS27, ZNF557, VPS50, TPM3P9, RHEBP1, ARFIP1, TRAV24, C3orf49, ZNF420, CTD-2301A4.3, ZNF610, ASAH1, HMGXB4, SYPL1, ZNF677, RP11-453N18.1, COX16, HSD3BP4, MPPED2, MAGT1, STYX,
STK17B, ZNF454, ZNF304, ZSCAN12, PPP1R9A, UBE2W, TBCCD1, AC003002.4, ZNF681, ZNF765, TMEM59, CTD-2555K7.3, ARID5B, DNAJC3, ANKRD13C-DT, PHC3, LYRM2, SHOC2, MIER1, SLC30A7, KANSL2, PIN4P1, ZIK1, CYP4F62P, RP11-341D18.6,
CYP3A43, RPL21P135, ATP5F1AP4, FAM204A, GAPDHP24, RBMX2P5, SENP5, FTHL17, RP11-301M17.1, GUSBP8, VTI1A, FNIP1, CDC42P1, BROX, USP9YP3, CTB-23I7.3, MKRN9P, PRAMEF18, ZNF525, BKGD, C6orf62, DMAC2L, ZNF548, BCL2L14, SEC14L6,
TSPYL1, NSUN3, ZBTB25, DYNC1I2P1, ZFX, AL354828.1, RP3-511B24.5, LLNLR-285B5.1, RBM23, KRT8P39, ZNF506, FAM218A, AP000889.1, ZNF253, GXYLT1P4, ACTR3C, TOGARAM1, SYNJ2BP, CCDC90B, ZNF772, CFAP300, H3P26, PAFAH1B2, PATJ, SYAP1,
NOX5, ENPP5, GLUL, HOOK3, ZNF394, ATCAY, ZNF480, DOK5, THNSL1, EFCAB11, EXD2, NUDT19, SAMD9, ADAM20P1, FOXP2, ZNF451, CNN3, STAT3, ZNF546, AC008155.1, BBIP1, OLA1P2, RBM7, IL17RD, UBR2,
PRSS45P, PIBF1, CDC42, ZNF321P, KRT8P50, GOLPH3L, ZNF541, CELF5, TMEM33, LRRC57, PIGF, KDM5D, PPP2R5C, MYF6, DAPK2, B2M, ZNF250, RUFY2, GXYLT1P3, TBXAS1, ELF2, CTD-2146O16.1, CNOT2, AC006262.11, RP11-472B18.1

Transcription factor: ZNF28 (zinc finger protein 28)
